Gene set: Epiphysis
Species: Homo sapiens
Database: Enrichr library Jensen TISSUES
Set type: genes or proteins expressed in a tissue or cell type
Resource: http://tissues.jensenlab.org/

Genes (11):
- ACAN (aggrecan)
- AKR1C1 (aldo-keto reductase family 1 member C1)
- BGLAP (bone gamma-carboxyglutamate protein)
- EXT1 (exostosin glycosyltransferase 1)
- FAM220A (family with sequence similarity 220 member A)
- GHR (growth hormone receptor)
- IHH (Indian hedgehog signaling molecule)
- KLHDC2 (kelch domain containing 2)
- NOTCH1 (notch receptor 1)
- PTH (parathyroid hormone)
- SHOX (SHOX homeobox)
